microRNA set: regulation of skeletal muscle cell differentiation (GO:2001014)
Species: Mus musculus
Database: miEAA, GO Annotations indirect mature

microRNAs (28):
mmu-miR-10a-5p mmu-miR-10b-5p mmu-miR-136-5p mmu-miR-142a-5p mmu-miR-149-5p mmu-miR-15a-5p mmu-miR-17-5p mmu-miR-1949 mmu-miR-223-3p mmu-miR-26a-5p mmu-miR-26b-5p mmu-miR-290a-5p mmu-miR-292a-5p mmu-miR-3082-5p mmu-miR-30e-5p mmu-miR-339-5p mmu-miR-340-5p mmu-miR-34b-5p mmu-miR-425-5p mmu-miR-5135 mmu-miR-665-3p mmu-miR-669d-5p mmu-miR-706 mmu-miR-743a-3p mmu-miR-743b-3p
mmu-miR-7b-5p mmu-miR-875-5p mmu-miR-9-5p
